Organism: Gallus gallus
Source: Gene Ontology annotations
Aspect: biological process
Evidence codes: IEA electronic annotation

Genes annotated directly (1):
- DLL1 (delta like canonical Notch ligand 1): involved in, IEA

GO term: cerebellar molecular layer formation
The process that gives rise to the cerebellar molecular layer. This process pertains to the initial formation of a structure from unspecified parts. The molecular layer is the outermost layer of the cerebellar cortex. It contains the parallel fibers of the granule cells, interneurons such as stellate and basket cells, and the dendrites of the underlying Purkinje cells.
Identifier: GO:0021688
Parent terms: is a anatomical structure formation involved in morphogenesis; part of cerebellar molecular layer morphogenesis; part of cerebellar cortex formation
